Set: jdp2
Organism: Homo sapiens
Source: Harmonizome dataset GeneRIF Biological Term Annotations
Set type: biological term
Association: gene-biological term associations from literature-supported statements describing functions of genes
Measurement: association by literature curation
Jun dimerization protein 2.  (NCBI Entrez Gene Database, 122953)

Genes (7):
ATF2, ATF3, DDIT3, IRF2BP1, JDP2, MAFK, NFE2L2
